Organism: Homo sapiens
Source: ENCORI (starBase), predicted sites supported by Argonaute CLIP-seq

Targets (1358):
AP1S2, ZZZ3, ZNF776, NEBL, PHC3, PAG1, YWHAZ, VEZT, NELFCD, FYRD1, COMMD8, TNFRSF10B, SERBP1, TP53I11, KDM5B, DOCK9, IGF2R, CORO1C, NKRF, VOPP1, CCDC6, ZDHHC18, CA2, NCBP1, AKIRIN1,
SV2A, VASH2, MANBAL, USP22, ZSWIM4, TXNDC5, SCRN1, ARID2, CPSF1, NUFIP2, SHROOM2, SMPD4, C5orf24, GABRB2, PEA15, DCAF12, TMEM44, PCGF5, IPO8, PDK2, ENSA, PAK3, AK2, IGFBP5, AL135905.2,
LGALSL, AC093668.1, SEMA4B, HMOX1, KMT2A, MAX, CAMTA1, CPEB2, ENC1, FBXO31, USP32, RAB22A, AFF1, PEAK1, UPK3BL2, LAMP2, CUL3, SGK1, UBE3B, SRPRB, EIF3H, SMS, NOL4L, CD44, EIF4B,
ADGRL1, ELMO2, ARL5A, UBP1, MLEC, XPO4, LMO3, GOPC, COPS8, CHST3, CNOT6, SLC46A1, TMEM243, TTC33, SCMH1, BCL3, NFIA, KIAA0319L, RHOB, ZNF124, LMBR1, PTPRF, CDC23, AKAP9, EPDR1,
WASL, MYO6, NUP50, NME6, HNRNPA1, IGF2, LITAF, TIMP2, PBXIP1, DLST, PHF6, COTL1, ALDOC, ZFYVE26, LAMP3, WDR1, ZBTB20, RDX, COPS7B, NDRG1, TSN, ODF2L, TOP2B, NFATC3, TGIF2-RAB5IF,
AK4, VMA21, WDFY3, GALNT3, OGT, DDX56, INHBB, AFAP1L1, PHLPP2, SDC3, ZYG11B, TRUB1, ZKSCAN1, ZNFX1, RHOA, CDH2, CSNK2A1, ZBTB16, ZNF562, TRRAP, TSLIG3A, SP2, C5orf15, ZFP91, ATP2A2,
FBXO30, PLAGL2, SLC7A11, SNX24, ERRFI1, ARL4C, PDGFRA, INA, MRRF, ITGA4, NKAPD1, RPS6KA5, C6orf120, SLC7A6, LYSMD3, GRIN2D, REPS2, TIMM10B, ADCY6, KIF2A, MYO5A, EIF5B, WDR36, CASQ2, MARS2,
CPNE8, IGFBP3, CHEK1, ABCA1, ABL1, BCL7B, MARK4, MAGT1, PACS1, OTUD7B, SRSF10, DNMBP, RPRD1B, FADS3, ZNF331, CAV2, IL1R1, PLS3, RAP1GAP2, MBLAC2, TRAPPC10, TMEM237, SEC16A, PM20D2, PTBP3,
REEP5, GPR137C, CAVIN1, LIPG, QSER1, CDK6, CD59, EPHA7, ATP5PB, PXDN, KIF1B, MPPED2, NOTCH2, PYURF, RNF220, NRXN3, RBM47, TOR1AIP2, KPNA6, DAZAP1, STC1, PHLDA1, NOM1, UBQLN4, COMMD6,
TMCC1, CTSB, PALLD, CTDSP2, PLAG1, FXYD6, KPNB1, CKMT1B, ANKRD27, LARP4B, KBTBD2, ATP2B4, FUT9, SEMA6A, MED1, ACVR2A, PCYOX1, ZDBF2, SSH1, PEDS1-UBE2V1, STAT5B, IGFBP4, POLR2J3, MAN2A1, KLF3,
ATXN7L1, MSL1, MAP7D2, AP2M1, BAZ2B, IQGAP1, PLCG1, MLLT10, GNB1, FBXO11, HMGA1, PTPN11, SLC6A17, THRB, RAB1A, THAP5, BRI3BP, ZNF3, TSKU, KCNMA1, CREB3L2, EPM2AIP1, RAB8B, C6orf89, PRKAR2A,
UGGT1, B4GALT5, LRIG1, CLIP4, TEAD1, KPNA1, PDE12, WDFY1, SPOPL, MOSPD1, RMDN3, ZNF700, KCTD7, JAM3, CLCN7, SLC31A1, LYVE1, NBPF12, EDEM1, SPRED2, DPYSL5, MBNL1, NUMBL, CEP350, RNF185,
NDUFS1, DCBLD2, QARS1, PDCD6IP, TRAPPC1, SACS, ARL8B, PHB2, PSMD14, CD2AP, ATP1B1, TMEM129, SLC25A15, CCND2, AMOTL1, XIRP1, ITM2B, NPPB, ADIPOR1, TSR1, ZBTB44, EEIG1, SLC45A3, PFN2, EHD2,
SEC61A1, ANKRD50, ARL6IP5, CDC42SE2, TCP11L2, LOXL2, STARD4, RO60, RRM2, CALU, SIAH2, SPSB1, DCLK1, DNAJC11, BICD2, PPP1R12C, TBL1X, MTUS1, POLR3D, GSE1, TSPAN9, SLC12A2, BTF3L4, SMG7, BCL2L2,
TRIM9, EIF1AX, MEA1, THUMPD1, ATG14, PURA, SUPT16H, GFPT1, TMEM245, BABAM2, RNF149, RAPGEF5, SPI1, SLC6A6, N4BP2L2, DIRAS1, DGKD, BIRC5, GUCY1B1, TMA16, CELSR3, SERTAD2, ELL2, CEP55, UHRF2,
FRMD6, TRAF3, MROH7-TTC4, APOB, FAM217B, PNPLA8, ACTR2, NCLN, TMED2, CLK1, SYT5, SCAMP1, RPS6KB1, MBD5, LRRC19, LAYN, CLASP2, KDM6B, UBE2G2, HMGB2, ADRB1, DAG1, CTTNBP2NL, PSAT1, TAB3,
RTN4, SH3BP4, DNMT3A, JAG1, TMEM50A, PPP2CB, SKP1, LRATD1, STRIP1, CMIP, BRPF3, MGRN1, HS6ST3, AP000295.1, ATOSA, TUSC2, TMED8, ALDH5A1, INSIG1, CREB5, DDX21, BMP2, CHP1, THOC2, TP53,
NAA40, HACD2, SLC10A7, RAD1, VASP, TFAM, RUNX1, JPH1, FOSL1, DYNLRB1, FOXO1, NR2C2, UBE2E2, HEG1, EIF4EBP2, MRPS27, MFN2, CBFB, FADS1, HOXB6, HSPG2, MBNL2, AEN, NKX3-1, OTULIN,
ZNF146, HDGF, SATB1, VPS25, FRK, SERPINE1, OGA, MMS22L, GPAM, LIF, ARL14EP, TSPAN7, DUSP3, TET1, ZNF609, PPP3R1, ZEB2, STX17, MBD6, HIKESHI, NFAT5, PEX10, SERP1, ZFPM2, PLEKHB2,
GALNT2, MYORG, NUDT21, TNIK, BCKDK, CDK17, KLF9, ARSJ, PPP1CC, ZFX, ZNF451, SH3BP5, NARF, FBLN1, KLHL18, KAT2A, HNRNPA3, PCLO, DCBLD1, TIPRL, CA12, SCAMP2, INPP5B, FYCO1, THBS1,
NCOA4, MASP1, SOX5, TRIM71, XPO5, ACTN4, RBM33, PIKFYVE, ZMIZ2, LRRC57, AMMECR1, SH3BGRL2, C2orf69, GLS, COL4A1, MSI2, RNF4, PRKDC, SOWAHC, FAM169A, NFATC1, KAT6A, PIK3C2A, C1QBP, CREB1,
POM121, CKAP4, PDXP, THUMPD3, BEND3, TOMM5, SNRPN, GNAI2, GALNT13, SYNPR, CBX7, YTHDF3, PAWR, RDH10, HOOK1, MRPS26, METTL16, FAM107A, JMY, PUM2, METTL21A, ZNF697, ZBTB8A, PDLIM7, EID2B,
WDR37, MTMR6, PKD2, SETD7, SLAIN2, NSD2, SLITRK6, RAB5IF, TMX1, SERF2, SH3D19, ATP6V1G1, FANCI, PPP6R2, TMBIM6, GDE1, BRWD1, POGK, IVNS1ABP, MBD3, BAP1, BTRC, DPP8, PTPA, PRP4K,
MEF2A, NME4, IFFO1, ADIPOR2, RASA1, PHF20, BRCA1, SHOC2, NCBP2, CD93, LMNB1, AZIN1, SAMD8, ENAH, PDCD6, SEPTIN7, ITGAL, CIZ1, NAMPT, LPL, AC015813.2, MFSD6, KHNYN, PUM1, POU2F1,
DERL1, ATP6V0E1, CEBPG, AGO3, ETNK1, KCTD12, RGS1, MXD1, TPD52, MCPH1, DRAM1, MCC, POGZ, KDM1B, SLC39A1, LHFPL2, ADAMTS9, CEP85L, RPL5, NAA15, MCFD2, NET1, HDLBP, MED19, TRIM25,
LASP1, TRPC4AP, LAMC1, NECTIN1, CDKN1A, ABI2, MAP1B, CCT6A, ARID3B, FBRSL1, ADAM10, GNAQ, PANX1, MOB1A, TMEM214, PRPS1, HNRNPC, MINDY2, SSR3, CCND1, NT5DC3, HECTD2, DHCR7, SLC1A2, PLEKHA5,
ERAP1, EEA1, ADGRA2, ARID5B, ATP11A, ARPP19, VPS13D, SRSF2, RFX7, ST3GAL1, BCAP31, LCOR, TPRG1L, PLEK, GLCE, CASP3, SORL1, ZBTB4, MAP3K2, CELF2, DIDO1, HS3ST3B1, MACC1, ATP6V0E2, DYNC1I2,
RAB7A, SFT2D2, ANKRD40, ADCY9, UQCC6, ZNF664, DYNC1LI2, RIN2, RNF139, DNAJA4, NCS1, NQO1, OBI1, CD46, CUL5, JADE1, PPARD, MTX3, PPP2R1B, NTM, NAA60, NAP1L4, DDX17, MIDEAS, CCDC50,
RAB3D, MBTD1, AC068547.1, SH2B3, AGPS, PROS1, AP001931.2, RSAD1, Z83844.2, TTC3, LIMCH1, TECPR2, MTURN, CDK10, SYT13, SCAF8, RPS6KA3, SLC35F6, SLC2A1, PTP4A1, MPPE1, TNIP2, GOLT1B, CAPN15, VPS13A,
IER3IP1, ANLN, NUMB, VCF1, HAUS5, LPP, MAP4, CYCS, MPRIP, GNG11, HOXA13, CGGBP1, YWHAB, UBE2D1, RUBCNL, SCAI, YWHAH, PNPLA3, PDCD11, SIX4, SEPHS1, ARK2C, PEG10, RAB5B, ZNF770,
SKIC3, ZNF236, SSR1, NRG3, KLHL3, RIF1, SPIRE1, NEDD4, FOXP1, KLHL23, ACTN1, KMT2E, VEGFA, GRPEL2, ZNF862, PMAIP1, TMEM43, POLR2D, TMPO, HSD3B7, FZD6, TSPAN3, AKAP8, WDR20, FUBP1,
GPM6A, GEN1, PSMF1, TXLNA, LIN28B, ASAP1, PPM1L, MAP4K4, IL10RB, EXPH5, RPE, ARL2BP, HK2, SHPK, CCSER2, RAPH1, USP34, ARHGAP12, SHPRH, LPIN1, IPO5, GNA12, SYT11, AC069544.1, MGAT4A,
BRK1, CANT1, GUCD1, GNAS, CBLL1, BPNT2, CALCRL, IGF1R, SLC16A2, C1orf198, SLC29A3, HOXA10, ATG12, ITGA2, TGFBR2, JAZF1, PTPRK, NFE2L1, DAAM1, C12orf76, AKAP13, SECISBP2, E2F2, SHB, DPYSL2,
SHC1, GOLGB1, CNOT2, TPT1, NIPA2, PHF13, SCD, RYK, MRTFB, DICER1, SH3GL1, C11orf58, CDC27, GAPDH, NAXD, FBXO32, VTA1, LNPEP, USP12, RPP25, INO80D, MARCKS, ZNF597, GHITM, DEK,
RAVER2, BTG2, DEPDC1, ZNF638, FAF2, RNF114, JDP2, ABLIM1, ITCH, PEX5L, PRLR, ZC3HAV1, GJA1, HMGN2, PRXL2A, SHMT1, MAFG, GOLGA4, QSOX2, FBXL16, AC132217.2, DNAJC16, UBE2Q2, GRK2, GOLGA7,
ARG1, NOVA1, ATP6V0A1, ROBO1, TMEM64, NRN1, MARK2, PRSS8, STOX2, FAM107B, FNDC3A, TGFBI, TMTC1, ERO1A, RAB6B, BCLAF3, PRKAR2B, UBE2O, MPZL2, WNK1, FKBP14, PARD6B, ARHGEF12, UBL3, ZBTB7B,
DKK3, MKI67, CEP97, EXOC5, NUS1, ITPRIPL2, HMG20A, SLAIN1, AKAP10, L3MBTL4, FBXL20, PDE1C, RND3, ZSCAN32, PPP6C, SLC6A8, ARL13B, DTX4, CRKL, RNGTT, SLC5A3, MECP2, STXBP1, PRKAA2, SPECC1L,
TCF7, RERE, ZDHHC16, SMARCE1, RIMOC1, SLC25A24, GLRX5, ITGAV, NUP210, SOX9, SUFU, ADGRG6, BCAT1, DYRK1A, AL033529.1, SERINC3, GRIP1, CPED1, BLOC1S6, MTMR12, HECTD1, CHRNA2, EXOC7, TXNDC16, CELF1,
MYO10, CAP1, DDX18, AL358472.7, B3GNT9, SLC38A1, PIP5K1A, URB2, CTSD, UBTD2, DPP4, SLC25A36, CACUL1, CAMK2N1, PROX1, DCAF7, VAT1, COQ9, TFCP2, FBXL5, BLCAP, PPA1, LPCAT1, STT3A, CDH1,
AGFG1, ETFRF1, PDE3A, ABI3BP, NBPF10, ZBTB47, CUL4A, PREX1, DLD, RBPJ, TNFRSF1A, GPRC5A, FLT1, FBN2, SLC6A11, S100A11, MTF2, SON, SOCS6, FGFR2, ARID4B, ZIC2, PCDH9, KCTD20, GPATCH4,
AC073508.2, SELENOI, MCAM, SKI, SEPTIN10, MDFIC, PTGFRN, GABRB3, DBT, PIGY, KDM2A, AP3M2, MAP2K4, XPNPEP3, FCHSD2, SLC39A10, C19orf12, CENPB, ZNF607, RELN, SLC4A7, SLFN5, CALM1, TMEM52B, SRPRA,
MAST4, FBXW4, BAZ1B, RNF19A, CKMT1A, CYP2S1, STX1B, PPTC7, UBE2G1, ZDHHC24, ETS2, BIRC6, DDX5, ZNF747, FOXK2, LONP2, CNOT7, TNPO1, INTS6, TIGAR, LRRC45, GALNT1, MTG2, SGPL1, SCAF11,
TOR1A, RNF103, UCHL1, TRAF2, SAMD12, SCNN1A, PTPRJ, CETN2, RNF41, COMT, SLC7A5, RAB18, EFR3A, RFWD3, PREPL, TOPBP1, MED17, CENPN, SLC22A23, MANEA, FKBP1A, ACTMAP, LRRC58, SIK2, ACTA2,
KIF21B, CTNND1, WBP1L, SS18, AFF4, TULP4, TMEM47, FOXO3, AHCTF1, AL138752.2, RPL35, CBX5, TMEM185B, SNURF, RARA, ADRA2A, RBL2, MMS19, UBE2B, FOXJ3, SRSF11, KCNA3, TMEM33, NRAS, VCL,
SLC11A2, ZNF33A, TRAK2, NT5E, EXTL3, ARRDC3, ZNF566, C6orf62, GANAB, SLC8A1, TMEM65, MSL2, XTBD1, SLC7A1, CERS5, SENP5, PRKAB2, RNF38, CLCN3, MEF2D, TMEM63A, ARFGEF2, SLK, USP31, TFRC,
PPP4R2, CCDC186, GNB4, SWI5, BLOC1S5-TXNDC5, ABL2, FLRT3, TMEM151A, ATL2, TESK1, DCUN1D4, AC027796.3, FAM13A, VAC14, ITM2C, CDC6, TP53INP1, SYPL1, ARIH2, TNRC6A, PRRC1, PAFAH1B1, ANTXR2, ZNF174, NXF1,
SNAPC5, RCC1, LMNB2, BET1, STMN1, CTTN, CCNI, GNAI1, DUSP5, CREBZF, TINAGL1, ZNF704, ABHD2, TMEM25, AP001273.2, UBE3C, POC1B-GALNT4, ZFHX3, DHX57, ATRX, COL4A2, COL1A1, NBPF14, PML, CSDE1,
BAZ2A, PPP4R3B, MAGI3, NFIX, NOP56, MRPL19, HSP90AA1, SOCS3, ANGPTL2, SH3RF1, MTTP, MYOZ2, ZNF791, DCP2, LPGAT1, DHX29, GPR107, TIMP3, TTC4, VBP1, TSPYL5, TTPAL, REXO2, CUX1, ZNF264,
ARHGAP5, CDYL2, CAPZA2, EPAS1, CDKN1B, TRIM8, GFRA1, BDKRB2, UBE2H, TBCEL, CCN1, EIF2S3, DUSP2, CYB5D1, ZMIZ1, H2AX, ZKSCAN2, AC021087.5, SLC39A14, YPEL5, EDNRA, ACER2, RAB40B, HSD17B4, IFNAR2,
H2AZ2, FILIP1, NACC1, SIKE1, HCFC1, SLC19A2, TMEM167A, AP3M1, C6orf132, TNFRSF13C, TMEM14A, SCARB2, ZBTB39, SRSF4, PLXNA1, ENPP4, KIF14, WDR26, GCH1, HIPK1, DUSP1, CENPO, DPY19L4, INSR, KIAA0040,
PHLDB2, UBE2V1, UBTD1, ADM2, RDH11, TMEM123, BICD1, SRSF1, FAM219B, RAB1B, SMAD3, CREBRF, SMG5, PAIP2, TRIAP1, PALS1, NFIB, PKP4, AC002310.4, NHLRC2, TBX18, EYA3, NF2, DIRAS2, AK3,
UBN2, MFAP3, B3GLCT, GGA2, ADGRG1, RABEP1, SH3PXD2A, GLB1, ZNF12, POLR1D, NAPEPLD, SNTB2, RLIG1, EMSY, PPP1CB, ASAP2, GIGYF1, GLDN, NAV3, TCF12, TPGS2, CLTC, MIER3, NLGN2, STX2,
DESI2, DSP, EGLN3, NAPA, MNT, THAP6, TACC1, ARL5B, FOXN2, SNX13, ELOVL5, FAM53C, SLC25A28, COPB2, DOK6, UBFD1, ANKRD2, PJA2, ING5, CCNG1, ZC3H12C, CYB5R3, EIF4H, FICD, MARCHF7,
CCNT2, AHI1, NHSL3, RCOR1, ELOVL7, COL5A1, PI15, TMEM127, GALNT4, KPNA3, TWSG1, TEX261, SH3KBP1, TBC1D12, HIVEP1, STAU1, ATG16L1, PARD3, RMND5A, ELF2, FCHO2, HECTD3, STRN, LARP4, GASK1B,
KLF11, MINAR1, AKAP11, ATP5IF1, PLPP3, MAP3K20, THEM4, DDX6

microRNA: hsa-miR-218-5p
